Organism: Canis lupus familiaris
Source: Gene Ontology annotations
Aspect: biological process
Evidence codes: IEA electronic annotation

Genes annotated directly: involved in, IEA (6):
- SEZ6L2 (seizure related 6 homolog like 2)
- UQCRQ (ubiquinol-cytochrome c reductase complex III subunit VII)
- HSPA5 (heat shock protein family A (Hsp70) member 5)
- SEZ6L (seizure related 6 homolog like)
- FAIM2 (Fas apoptotic inhibitory molecule 2)
- SEZ6 (seizure related 6 homolog)

Further genes annotated to more specific terms (4):
CEND1 FOXP2 KIF14 WHRN

GO term: cerebellar Purkinje cell layer development
The process whose specific outcome is the progression of the cerebellar Purkinje cell layer over time, from its formation to the mature structure. The Purkinje cell layer lies just underneath the molecular layer of the cerebellar cortex. It contains the neuronal cell bodies of the Purkinje cells that are arranged side by side in a single layer. Candelabrum interneurons are vertically oriented between the Purkinje cells. Purkinje neurons are inhibitory and provide the output of the cerebellar cortex through axons that project into the white matter. Extensive dendritic trees from the Purkinje cells extend upward in a single plane into the molecular layer where they synapse with parallel fibers of granule cells.
Identifier: GO:0021680
Parent terms: is a animal gross anatomical part developmental process; part of cerebellar cortex development
Child terms with annotated genes: cerebellar Purkinje cell layer morphogenesis (5)
